cell proliferation in midbrain
Danio rerio, Gene Ontology annotations

The multiplication or reproduction of cells, resulting in the expansion of a cell population in the midbrain.

Identifier: GO:0033278
Synonyms: cell proliferation in mesencephalon
Parent terms: is a neural precursor cell proliferation; part of midbrain development
Aspect: biological process
Evidence codes: IMP mutant phenotype

Genes annotated directly (2):
- fgf16 (fibroblast growth factor 16): acts upstream of or within, IMP PMID:25357195
- fgfr2 (fibroblast growth factor receptor 2): acts upstream of or within, IMP PMID:23789101
